negative regulation of oxidative phosphorylation
Drosophila melanogaster, Gene Ontology annotations

Any process that decreases the frequency, rate or extent of the chemical reactions and pathways resulting in the phosphorylation of ADP to ATP that accompanies the oxidation of a metabolite through the operation of the respiratory chain. Oxidation of compounds establishes a proton gradient across the membrane, providing the energy for ATP synthesis.

Identifier: GO:0090324
Parent terms: is a regulation of oxidative phosphorylation; is a negative regulation of cellular respiration
Regulates: negatively regulates oxidative phosphorylation
Child terms with annotated genes: negative regulation of mitochondrial ATP synthesis coupled electron transport (1)
Aspect: biological process
Evidence codes: IEA electronic annotation; IMP mutant phenotype

Genes annotated directly (1):
- osi (orsai): involved in, IMP PMID:36266680; IEA

Further genes annotated to more specific terms (1):
MAPk-Ak2
